GO term: germ-line stem cell population maintenance
Species: Drosophila melanogaster
Database: Gene Ontology annotations
Description: Any process by which an organism or tissue maintains a population of germ-line stem cells.
Identifier: GO:0030718
Parent terms: is a stem cell population maintenance
Child terms with annotated genes: male germ-line stem cell population maintenance (19); female germ-line stem cell population maintenance (32)
Aspect: biological process
Evidence codes: IDA direct assay; IEA electronic annotation; IGI genetic interaction; IMP mutant phenotype

Genes annotated directly (40):
- neur (neuralized): involved in, IMP PMID:17070683
- Delta (delta): involved in, IMP PMID:17070683; IMP PMID:17287246; IEA
- Med (Medea): involved in, IMP PMID:9695953
- mael (maelstrom): involved in, IMP PMID:19758565
- PDZ-GEF (PDZ domain-containing guanine nucleotide exchange factor): involved in, IMP PMID:16399083
- Rab11 (Rab11): involved in, IMP PMID:17715175
- Mad (Mothers against dpp): involved in, IMP PMID:9695953
- how (held out wings): involved in, IMP PMID:20362539
- magu (magu): involved in, IMP PMID:21723859
- Dad (Daughters against dpp): involved in, IMP PMID:14653996
- bgcn (benign gonial cell neoplasm): involved in, IDA PMID:19470484
- sax (saxophone): involved in, IMP PMID:9695953
- mys (myospheroid): involved in, IMP PMID:19797664
- loqs (loquacious): involved in, IMP PMID:17320391
- dpp (decapentaplegic): involved in, IMP PMID:9695953
- put (punt): involved in, IMP PMID:9695953
- nanos (nanos): involved in, IDA PMID:19470484
- esg (escargot): involved in, IMP PMID:11902678
- BHD (Birt-Hogg-Dube): involved in, IMP PMID:16636660
- mam (mastermind): involved in, IMP PMID:17287246
- eff (effete): involved in, IMP PMID:19906849
- pelo (pelota): involved in, IMP PMID:16280348
- scny (scrawny): involved in, IMP PMID:19039105
- Stat92E (Signal-transducer and activator of transcription protein at 92E): involved in, IMP PMID:15143218
- Rap1 (Rap1 GTPase): involved in, IGI with PDZ-GEF PMID:16399083
- Ser (Serrate): involved in, IGI with Delta PMID:17070683; IEA
- tkv (thickveins): involved in, IMP PMID:9695953
- eIF4A (eukaryotic translation initiation factor 4A): involved in, IMP PMID:19556547
- Socs36E (Suppressor of cytokine signaling at 36E): involved in, IMP PMID:19797664; IMP PMID:20143337
- N (Notch): involved in, IMP PMID:17287246
- piwi (P-element induced wimpy testis): involved in, IDA PMID:10631171
- Ote (Otefin): involved in, IMP PMID:18410727
- fzy (fizzy): involved in, IMP PMID:19906849
- mir-ban (bantam): involved in, IMP PMID:18213359; IMP PMID:19343200
- bam (bag of marbles): involved in, IDA PMID:19470484; IGI with mael PMID:19758565; IMP PMID:21813570
- nsl1 (non-specific lethal 1): involved in, IGI with nanos PMID:20095054
- dally (division abnormally delayed): involved in, IMP PMID:19793889
- Rap2l (Ras-associated protein 2-like): involved in, IGI with PDZ-GEF PMID:16399083
- stwl (stonewall): involved in, IMP PMID:17344229
- Egfr (Epidermal growth factor receptor): involved in, IGI with PDZ-GEF PMID:16399083

Further genes annotated to more specific terms (45):
AdipoR AGO1 alien ball bel bru1 CG46339 chic CSN1b CSN3 CSN4 CSN5 CSN6 CSN7 dom enok fax fng foxo gbb His2Av Hrb98DE InR Inx2 Kdm5
lili mir-275 mir-306 mxt nclb Nedd8 p115 Parg Pi3K92E Rga Rtel1 S6k shg shv Son stet Tif-IA upd1 yps zpg
